# PPARG (peroxisome proliferator activated receptor gamma)

Organism: Homo sapiens
Source: ChEA3 tissue library, breast
Content: genes co-expressed with the factor in samples of this tissue

Co-expressed genes (300):
MRAP, CIDEC, ANGPT4, GPX3, GPD1, CFD, CCDC69, SLC19A3, ITIH5, LPL, RDH5, ACO1, PCOLCE2, CD36, CD300LG, TMEM37, AQP7P1, GPAM, HSPB6, AQP7, HERC3, ACVR1C, TMCC3, RP11-136H13.2, OFD1P15Y,
HSPB7, OR8B6P, RP1-168P16.3, RP11-77K12.1, NPR1, RPSAP4, LEP, GFI1, ADIPOQ, PDE3B, ZNF807P, RPSAP18, TMEM221, RP4-635A23.3, RPSAP42, RPL17P2, PIGHP1, CTC-250P20.2, RP11-747H12.5, RP11-574F21.3, RP11-435F17.3, PHF5AP1, SFT2D3, MYL6P4, ADH1B,
ZNF735, COX4I1P2, NCAPH2, EIF4EP4, SEMA3G, AOC3, RP11-24C14.1, BTNL9, RP1-13D10.3, SORBS1, OR8B7P, AGPS, SYT11, RP11-690I21.3, FZD4, ACACB, THEM7P, RPL21P11, CAMK4, HSPB2-C11orf52, GPIHBP1, EBF1, RPL17P44, TRARG1, HEPN1,
RPL23AP71, RP4-725G10.3, TPT1P7, RP11-226L15.1, KLRG1, VN1R46P, RP11-635N19.2, C14orf180, RP11-290D2.5, RP3-399J4.4, HNRNPA1P34, IL6STP1, ITGA7, CHIAP2, RP11-97C18.1, RPSAP74, DPT, CAMK1, ELMO2, ROBO4, ABCD2, RP1-317E23.6, DGAT2, TPT1P14, KCNIP2,
SPTBN1, ECM2, TMEM170A, RP11-325L12.5, RPSAP21, PP2D1, MGLL, RP11-697H10.1, TAS2R62P, RP13-235E23.1, RP5-1052I5.2, RP11-481E4.1, ZNF479, SVEP1, CPNE2, HCLS1, KANK2, PKDCC, PPP1R1A, RPL10AP3, RP11-184C23.4, PLIN1, DEFB132, LIPE, TNS1,
CPM, AGPAT2, ARHGEF15, ALDH2, MTARC1, BCL7B, F11R, SLC29A4, PFKFB1, SDCBPP3, SCN4A, RP11-618P13.1, TEK, TPT1P10, PDE2A, GSN, CEBPA, TOE1, PRPS1, NMUR1, RP11-397G5.2, GYG2, RP11-400K9.1, ZCCHC24, HNRNPA1P21,
PALM, RFTN1, ATP1A2, RP11-956J14.2, CDH5, PALMD, ATOH8, MAOA, APOLD1, GALNT15, AC064836.3, RPL32P34, PLAC9, AFAP1L1, HSPA8P11, CLEC3B, HSPA12B, AC037459.4, ASPNAT, PTDSS1, PTPRB, USP12PY, MLXIPL, KLHL31, TBX15,
ANGPTL2, FRMD4B, SIK2, LDB2, RP11-216N21.1, CRHBP, TPT1P2, DIPK2B, VENTXP4, AC027612.3, GPR146, RPL3P7, NECAP1, PTCH1, ZNF610, DDX59, RBP4, ACP4, MOCS1, SLCO4A1, PZP2P, KANK3, CHRDL1, RSPH4A, SLC7A10,
PLIN4, TCF15, RPL3P12, EBF2, PPIAP15, CCDC3, JUNB, QRICH1, NR1D1, ARMCX4, RPS7P12, RP11-38C17.1, RP11-574M7.2, ZNF408, RPL23AP11, C1QTNF1, PTPRM, CA4, SCARA5, NATD1, RBP7, CLDN5, RP11-216N21.2, CLEC14A, CNTFR,
DTX1, RP11-646D13.1, PLXNA4, RP11-108F13.2, CIDEA, DENND6A, LILRB5, LYVE1, NMNAT2, PLAAT5, PLPP1, OTULINL, EPB41L2, FOXN3, DOCK11, DLC1, ANKRD29, MEOX1, NRP1, RP11-341D18.6, GJA4, XXYAC-YRM2136_A.2, PTH1R, HNRNPLP2, EPAS1,
RETSAT, TIMP4, VWF, SCN4B, RP11-745A24.1, RP11-433P17.1, AC109815.2, RP11-404O13.4, TCN2, MCAM, SNTA1, CTD-2160D9.1, SPATA21, SYNPO, KLF4, RPS24P16, GPATCH11, AL513122.2, JADE1, S1PR1, RAD51, ADGRL4, TIE1, RPL23AP55, RP11-137N23.1,
TNMD, CPED1, CD34, DDR2, AC092798.2, SETD2, RPL32P9, RASIP1, ITSN1, JCAD, KIAA0408, ADAMTS5, MTND5P2, RP5-827C21.1, MEOX2, OR8B1P, SASH1, SLIT3, CHST7, NOTCH4, APLF, TPT1P5, THBS4, CYGB, DEPP1
